SOWAHB (Homo sapiens): relations recorded in curated interaction databases

SOWAHB interacts with DCAF7 (BioGRID) [PMID 33961781]; DIAPH1 (BioGRID) [PMID 33961781]; DIAPH2 (BioGRID) [PMID 33961781]; EMD (IntAct/BioGRID) [PMID 32296183]; HSPA8 (BioGRID) [PMID 33961781]; LINC00839 (BioGRID) [PMID 30631154]; PDZD11 (BioGRID) [PMID 33961781]; PLEKHA7 (BioGRID) [PMID 33961781]; RAPGEF6 (BioGRID) [PMID 33961781]; TJP1 (BioGRID) [PMID 33961781]; TOP3B (BioGRID) [PMID 35748872].